Nijmegen Breakage Syndrome
Homo sapiens, DisGeNET, all sources

UMLS: C0398791
Class: Disease or Syndrome

Score 0.3 or more (1):
NBN

Score 0.1 to 0.3 (5):
- ATM (ATM serine/threonine kinase)
- MRE11 (MRE11 double strand break repair nuclease)
- TP53 (tumor protein p53)
- RAD50 (RAD50 double strand break repair protein)
- NLRP2 (NLR family pyrin domain containing 2)

Score below 0.1, mostly text-mined (88):
- NME1 (NME/NM23 nucleoside diphosphate kinase 1)
- MKKS (MKKS centrosomal shuttling protein)
- BRCA1 (BRCA1 DNA repair associated)
- LIG4 (DNA ligase 4)
- PARP1 (poly(ADP-ribose) polymerase 1)
- ANXA6 (annexin A6)
- ATR (ATR checkpoint kinase)
- BBS1 (Bardet-Biedl syndrome 1)
- XRCC6 (X-ray repair cross complementing 6)
- MDM2 (MDM2 proto-oncogene)
- MYC (MYC proto-oncogene, bHLH transcription factor)
- PTEN (phosphatase and tensin homolog)
- XRCC1 (X-ray repair cross complementing 1)
- XRCC3 (X-ray repair cross complementing 3)
- SIRT1 (sirtuin 1)
- TMED3 (transmembrane p24 trafficking protein 3)
- UBASH3B (ubiquitin associated and SH3 domain containing B)
- BBS12 (Bardet-Biedl syndrome 12)
- H3P22 (H3 histone pseudogene 22)
- AFP (alpha fetoprotein)
- BBS2 (Bardet-Biedl syndrome 2)
- BBS4 (Bardet-Biedl syndrome 4)
- MS4A1 (membrane spanning 4-domains A1)
- CDKN1A (cyclin dependent kinase inhibitor 1A)
- CDKN2A (cyclin dependent kinase inhibitor 2A)
- COL11A2 (collagen type XI alpha 2 chain)
- ELANE (elastase, neutrophil expressed)
- ERG (ETS transcription factor ERG)
- FANCD2 (FA complementation group D2)
- FANCB (FA complementation group B)
- FANCF (FA complementation group F)
- H2AX (H2A.X variant histone)
- IDH1 (isocitrate dehydrogenase (NADP(+)) 1)
- IGF1 (insulin like growth factor 1)
- IGF1R (insulin like growth factor 1 receptor)
- IL2 (interleukin 2)
- IL5 (interleukin 5)
- IL18 (interleukin 18)
- KPNA2 (karyopherin subunit alpha 2)
- LCK (LCK proto-oncogene, Src family tyrosine kinase)
- KMT2A (lysine methyltransferase 2A)
- TNFRSF11B (TNF receptor superfamily member 11b)
- PDGFRB (platelet derived growth factor receptor beta)
- PECAM1 (platelet and endothelial cell adhesion molecule 1)
- PIK3CA (phosphatidylinositol-4,5-bisphosphate 3-kinase catalytic subunit alpha)
- PIK3CB (phosphatidylinositol-4,5-bisphosphate 3-kinase catalytic subunit beta)
- PIK3CD (phosphatidylinositol-4,5-bisphosphate 3-kinase catalytic subunit delta)
- PIK3CG (phosphatidylinositol-4,5-bisphosphate 3-kinase catalytic subunit gamma)
- POLH (DNA polymerase eta)
- POU5F1 (POU class 5 homeobox 1)
- RAD52 (RAD52 DNA repair protein)
- SOX2 (SRY-box transcription factor 2)
- TRBV20OR9-2 (T cell receptor beta variable 20/OR9-2 (non-functional))
- TERF1 (telomeric repeat binding factor 1)
- TERF2 (telomeric repeat binding factor 2)
- TERT (telomerase reverse transcriptase)
- TMPRSS2 (transmembrane serine protease 2)
- TRH (thyrotropin releasing hormone)
- VEGFA (vascular endothelial growth factor A)
- XPC (XPC complex subunit, DNA damage recognition and repair factor)
- SMC1A (structural maintenance of chromosomes 1A)
- KLF4 (KLF transcription factor 4)
- TBPL1 (TATA-box binding protein like 1)
- IKZF1 (IKAROS family zinc finger 1)
- POLQ (DNA polymerase theta)
- CBX5 (chromobox 5)
- RAD54B (RAD54 homolog B)
- IFT172 (intraflagellar transport 172)
- PHGDH (phosphoglycerate dehydrogenase)
- HCAR1 (hydroxycarboxylic acid receptor 1)
- KRT20 (keratin 20)
- BBS7 (Bardet-Biedl syndrome 7)
- SLC12A9 (solute carrier family 12 member 9)
- MIB1 (MIB E3 ubiquitin protein ligase 1)
- MRPL36 (mitochondrial ribosomal protein L36)
- MCPH1 (microcephalin 1)
- LIN28A (lin-28 RNA binding posttranscriptional regulator A)
- BBS10 (Bardet-Biedl syndrome 10)
- NHEJ1 (non-homologous end joining factor 1)
- NANOG (Nanog homeobox)
- BRIP1 (BRCA1 interacting DNA helicase 1)
- ARL6 (ARF like GTPase 6)
- ARID5B (AT-rich interaction domain 5B)
- TTC8 (tetratricopeptide repeat domain 8)
- PEG13 (paternally expressed 13)
- XRCC6P5 (X-ray repair cross complementing 6 pseudogene 5)
- POU5F1P3 (POU class 5 homeobox 1 pseudogene 3)
- POU5F1P4 (POU class 5 homeobox 1 pseudogene 4)
